Gene list: Arterial Occlusive Diseases
Species: Homo sapiens
Database: Harmonizome dataset HuGE Navigator Gene-Phenotype Associations
Set type: phenotype
Association: gene-phenotype associations by automated GWAS curation
Measurement: genetic association by text-mining

Genes (47):
ACE ADD1 AGTR1 APOC3 APOE CBS CCR5 F13A1 F2 F5 F7 FGB GAS6 GNB3 GP1BA HABP2 HLA-A HLA-B HLA-DQB1 HLA-DRB1 HMOX1 ICAM1 IL1B IL6 ITGA2
ITGA2B ITGA3 ITGB3 JAK2 LTA MMP3 MTHFR MTR NOS3 PAFAH1B1 PAFAH2 PDE4D PLAT PPARA SELE SERPINA1 SERPINC1 SERPINE1 SLCO1B1 TFPI THBD TNF
